Toll-like receptor 4 binding
Rattus norvegicus, Gene Ontology annotations

Binding to a Toll-like 4 protein, a pattern recognition receptor that binds bacterial lipopolysaccharide (LPS) to initiate an innate immune response.

Identifier: GO:0035662
Synonyms: TLR4 binding
Parent terms: is a Toll-like receptor binding
Aspect: molecular function
Evidence codes: IEA electronic annotation; ISO sequence orthology

Genes annotated directly (2):
- Ly96 (lymphocyte antigen 96): enables, IEA
- Tirap (TIR domain containing adaptor protein): enables, IEA; ISO

Shown not to apply (1):
- Dab2ip (DAB2 interacting protein): enables, ISO
